Organism: Xenopus laevis
Source: Alliance of Genome Resources disease annotations
Evidence codes: IEA electronic annotation

Associated genes (6):
- tf.L (transferrin L homeolog): marker via orthology, IEA based on TF (Hsa)
- shh.S (sonic hedgehog S homeolog): marker via orthology, IEA based on SHH (Hsa)
- shh.L (sonic hedgehog L homeolog): marker via orthology, IEA based on SHH (Hsa)
- cfb.S (complement factor B S homeolog): implicated via orthology, IEA based on CFB (Hsa)
- tf.S (transferrin S homeolog): marker via orthology, IEA based on TF (Hsa)
- cfb.L (complement factor B L homeolog): implicated via orthology, IEA based on CFB (Hsa)

Disease: membranous glomerulonephritis
A type of glomerulonephritis that is characterized by the accumulation of immune deposits (COMPLEMENT MEMBRANE ATTACK COMPLEX) on the outer aspect of the GLOMERULAR BASEMENT MEMBRANE. It progresses from subepithelial dense deposits, to basement membrane reaction and eventual thickening of the basement membrane.
Identifier: DOID:10976
Synonyms: congenital membranous nephropathy due to fetomaternal anti-neutral endopeptidase alloimmunization; Extramembranous Glomerulopathy; Heymann Nephritis; idiopathic membranous glomerulonephritides; Idiopathic Membranous Glomerulonephritis; Idiopathic Membranous Nephropathy
Parent terms: is a glomerulonephritis; is a autoimmune disease
